PPP1R8
Homo sapiens, miEAA, miRTarBase mature

microRNAs (7):
hsa-miR-1283, hsa-miR-4684-5p, hsa-miR-4768-5p, hsa-miR-505-5p, hsa-miR-6809-3p, hsa-miR-6833-3p, hsa-miR-874-3p
